Organism: Rattus norvegicus
Source: Gene Ontology annotations
Aspect: cellular component
Evidence codes: IEA electronic annotation; ISO sequence orthology; ISS sequence or structural similarity

Genes annotated directly (7):
- Actb (actin, beta): located in, ISS
- Actg1 (actin, gamma 1): located in, ISS
- Tf (transferrin): located in, ISO
- Actg1l1 (actin, gamma 1 like 1): located in, ISS
- Piwil2 (piwi-like RNA-mediated gene silencing 2): located in, ISO
- Snd1 (staphylococcal nuclease and tudor domain containing 1): located in, IEA; ISO
- Piwil1 (piwi-like RNA-mediated gene silencing 1): located in, IEA; ISO

GO term: dense body
An electron dense body which may contain granules.
Identifier: GO:0097433
Parent terms: is a cellular anatomical structure; part of cytoplasm
